very long-chain fatty acid biosynthetic process (GO:0042761)
Homo sapiens, miEAA, GO Annotations indirect mature

microRNAs (287):
hsa-let-7b-5p hsa-miR-1-3p hsa-miR-100-5p hsa-miR-106b-5p hsa-miR-10a-5p hsa-miR-10b-3p hsa-miR-10b-5p hsa-miR-1205 hsa-miR-122-5p hsa-miR-1227-5p hsa-miR-124-3p hsa-miR-1247-3p hsa-miR-1273h-3p hsa-miR-1275 hsa-miR-128-3p hsa-miR-1283 hsa-miR-1285-3p hsa-miR-1292-3p hsa-miR-132-3p hsa-miR-1324 hsa-miR-142-5p hsa-miR-143-5p hsa-miR-1468-3p hsa-miR-147a hsa-miR-16-5p
hsa-miR-17-3p hsa-miR-181a-5p hsa-miR-1827 hsa-miR-185-5p hsa-miR-1909-3p hsa-miR-190a-3p hsa-miR-190a-5p hsa-miR-190b-5p hsa-miR-1910-3p hsa-miR-192-5p hsa-miR-193b-3p hsa-miR-193b-5p hsa-miR-196a-3p hsa-miR-196a-5p hsa-miR-197-3p hsa-miR-19a-3p hsa-miR-19b-3p hsa-miR-203b-3p hsa-miR-204-5p hsa-miR-205-3p hsa-miR-20a-3p hsa-miR-21-5p hsa-miR-211-5p hsa-miR-2115-3p hsa-miR-215-5p
hsa-miR-216a-5p hsa-miR-216b-5p hsa-miR-218-5p hsa-miR-223-5p hsa-miR-2392 hsa-miR-24-1-5p hsa-miR-24-2-5p hsa-miR-24-3p hsa-miR-26a-5p hsa-miR-26b-5p hsa-miR-297 hsa-miR-29a-5p hsa-miR-302c-3p hsa-miR-30a-5p hsa-miR-30b-5p hsa-miR-30c-5p hsa-miR-30d-5p hsa-miR-30e-5p hsa-miR-3117-5p hsa-miR-3120-3p hsa-miR-3123 hsa-miR-3135b hsa-miR-3145-3p hsa-miR-3148 hsa-miR-3161
hsa-miR-3166 hsa-miR-3170 hsa-miR-3187-3p hsa-miR-3187-5p hsa-miR-3190-5p hsa-miR-3192-3p hsa-miR-324-5p hsa-miR-329-3p hsa-miR-329-5p hsa-miR-330-3p hsa-miR-335-5p hsa-miR-339-5p hsa-miR-340-3p hsa-miR-3605-5p hsa-miR-3612 hsa-miR-3616-3p hsa-miR-362-3p hsa-miR-3620-3p hsa-miR-3652 hsa-miR-3663-5p hsa-miR-3667-3p hsa-miR-3671 hsa-miR-3675-5p hsa-miR-3680-5p hsa-miR-3689a-5p
hsa-miR-3689b-5p hsa-miR-3689d hsa-miR-3689e hsa-miR-3689f hsa-miR-378a-5p hsa-miR-3920 hsa-miR-3926 hsa-miR-3929 hsa-miR-3934-5p hsa-miR-3941 hsa-miR-3977 hsa-miR-411-5p hsa-miR-4252 hsa-miR-4260 hsa-miR-4284 hsa-miR-4306 hsa-miR-4311 hsa-miR-433-3p hsa-miR-4421 hsa-miR-4422 hsa-miR-4430 hsa-miR-4434 hsa-miR-4435 hsa-miR-4443 hsa-miR-4464
hsa-miR-4478 hsa-miR-448 hsa-miR-4514 hsa-miR-4516 hsa-miR-451b hsa-miR-4524b-3p hsa-miR-4525 hsa-miR-4531 hsa-miR-455-3p hsa-miR-4635 hsa-miR-4643 hsa-miR-4644 hsa-miR-4645-5p hsa-miR-4649-3p hsa-miR-466 hsa-miR-4665-5p hsa-miR-4668-5p hsa-miR-4673 hsa-miR-4680-5p hsa-miR-4684-5p hsa-miR-4691-5p hsa-miR-4692 hsa-miR-4699-3p hsa-miR-4701-5p hsa-miR-4716-5p
hsa-miR-4722-5p hsa-miR-4723-5p hsa-miR-4724-5p hsa-miR-4748 hsa-miR-4755-3p hsa-miR-4762-3p hsa-miR-4762-5p hsa-miR-4771 hsa-miR-4781-3p hsa-miR-4786-5p hsa-miR-4789-3p hsa-miR-4789-5p hsa-miR-4793-3p hsa-miR-4793-5p hsa-miR-4798-3p hsa-miR-4803 hsa-miR-484 hsa-miR-485-5p hsa-miR-486-3p hsa-miR-488-3p hsa-miR-500b-3p hsa-miR-501-5p hsa-miR-5010-3p hsa-miR-5010-5p hsa-miR-5011-5p
hsa-miR-504-3p hsa-miR-508-5p hsa-miR-511-3p hsa-miR-513a-5p hsa-miR-5189-3p hsa-miR-5189-5p hsa-miR-5192 hsa-miR-5193 hsa-miR-5196-3p hsa-miR-520f-3p hsa-miR-541-5p hsa-miR-548ag hsa-miR-548ai hsa-miR-548aj-5p hsa-miR-548at-5p hsa-miR-548av-3p hsa-miR-548aw hsa-miR-548ba hsa-miR-548c-3p hsa-miR-548f-5p hsa-miR-548g-3p hsa-miR-548g-5p hsa-miR-548s hsa-miR-548x-5p hsa-miR-552-3p
hsa-miR-5587-5p hsa-miR-5590-3p hsa-miR-561-3p hsa-miR-567 hsa-miR-5680 hsa-miR-5683 hsa-miR-5693 hsa-miR-5698 hsa-miR-5699-3p hsa-miR-570-5p hsa-miR-5703 hsa-miR-586 hsa-miR-588 hsa-miR-593-3p hsa-miR-599 hsa-miR-603 hsa-miR-607 hsa-miR-612 hsa-miR-6131 hsa-miR-6132 hsa-miR-6134 hsa-miR-615-3p hsa-miR-625-5p hsa-miR-646 hsa-miR-650
hsa-miR-6501-3p hsa-miR-6511a-5p hsa-miR-6512-3p hsa-miR-6515-5p hsa-miR-652-3p hsa-miR-660-3p hsa-miR-661 hsa-miR-665 hsa-miR-6720-5p hsa-miR-6722-3p hsa-miR-6732-3p hsa-miR-6751-5p hsa-miR-6752-5p hsa-miR-6784-3p hsa-miR-6790-3p hsa-miR-6792-3p hsa-miR-6799-5p hsa-miR-6802-5p hsa-miR-6803-5p hsa-miR-6808-5p hsa-miR-6815-5p hsa-miR-6818-3p hsa-miR-6818-5p hsa-miR-6821-3p hsa-miR-6825-5p
hsa-miR-6827-3p hsa-miR-6835-3p hsa-miR-6835-5p hsa-miR-6836-5p hsa-miR-6842-5p hsa-miR-6849-3p hsa-miR-6851-5p hsa-miR-6855-5p hsa-miR-6860 hsa-miR-6862-3p hsa-miR-6865-3p hsa-miR-6865-5p hsa-miR-6867-5p hsa-miR-6870-3p hsa-miR-6870-5p hsa-miR-6879-3p hsa-miR-6880-5p hsa-miR-6884-5p hsa-miR-6890-5p hsa-miR-6893-5p hsa-miR-6894-5p hsa-miR-6895-3p hsa-miR-7110-5p hsa-miR-7111-5p hsa-miR-7158-3p
hsa-miR-7158-5p hsa-miR-7160-5p hsa-miR-744-5p hsa-miR-766-3p hsa-miR-766-5p hsa-miR-7702 hsa-miR-7703 hsa-miR-8485 hsa-miR-9-3p hsa-miR-92a-3p hsa-miR-939-3p hsa-miR-940
